Organism: Homo sapiens
Source: miEAA, miRTarBase mature

microRNAs (10):
hsa-miR-331-3p, hsa-miR-18a-3p, hsa-miR-132-3p, hsa-miR-152-3p, hsa-miR-7-5p, hsa-miR-19a-3p, hsa-miR-19b-3p, hsa-miR-346, hsa-miR-148b-3p, hsa-miR-193a-5p

microRNA set: PIK3R3
